Organism: Homo sapiens
Source: RegNetwork

Targets (7):
- PCK2 (phosphoenolpyruvate carboxykinase 2, mitochondrial)
- NCOA2 (nuclear receptor coactivator 2)
- CARM1 (coactivator associated arginine methyltransferase 1)
- ATG9A (autophagy related 9A)
- KAT2B (lysine acetyltransferase 2B)
- KLK3 (kallikrein related peptidase 3)
- CREBBP (CREB binding lysine acetyltransferase)

Regulator: SRCAP (Snf2 related CREBBP activator protein)
